Organism: Danio rerio
Source: Alliance of Genome Resources disease annotations
Evidence codes: IEA electronic annotation

Associated genes (11):
- cfhl2 (complement factor H like 2): implicated via orthology, IEA based on CFHR1 (Hsa)
- apobb.1 (apolipoprotein Bb, tandem duplicate 1): implicated via orthology, IEA based on APOB (Hsa)
- cryba1a (crystallin, beta A1a): implicated via orthology, IEA based on Cryba1 (Mmu)
- hmcn1 (hemicentin 1): implicated via orthology, IEA based on HMCN1 (Hsa)
- vldlr (very low density lipoprotein receptor): implicated via orthology, IEA based on Vldlr (Mmu)
- apoba (apolipoprotein Ba): implicated via orthology, IEA based on APOB (Hsa)
- cryba1b (crystallin, beta A1b): implicated via orthology, IEA based on Cryba1 (Mmu)
- apoeb (apolipoprotein Eb): implicated via orthology, IEA based on APOE (Hsa)
- apobb.2 (apolipoprotein Bb, tandem duplicate 2): implicated via orthology, IEA based on APOB (Hsa)
- cfhl5 (complement factor H like 5): implicated via orthology, IEA based on CFHR3 (Hsa); IEA based on CFHR1 (Hsa)
- apoea (apolipoprotein Ea): implicated via orthology, IEA based on APOE (Hsa)

Disease: age related macular degeneration 1
An age related macular degeneration associated with polymorphism in the hemicentin gene (HMCN1) on chromosome 1q25.3-q31.1.
Identifier: DOID:0110014
Synonyms: age related maculopathy 1; ARMD1
Parent terms: is a age related macular degeneration
